Organism: Homo sapiens
Source: Enrichr library Rummagene signatures
Set type: gene sets mined from supplementary tables of open-access papers
Resource: https://rummagene.com/

Labelled down (195):
ABCF1, ACSS2, ADAR, ADD1, AFDN, AGFG1, AHNAK, AKAP10, ANKLE2, ANKRD17, ANLN, ARHGEF12, ARHGEF16, ARID1A, ARID4B, ARL6IP6, ASPM, ASPSCR1, ATXN2, ATXN2L, BAG3, BPTF, CAST, CBX8, CCDC86,
CCDC9, CDC25B, CDCA3, CDK13, CENPF, CEP55, CHAMP1, CHTF18, CIAPIN1, CLCC1, CLIP1, CLIP2, CNOT12, COL17A1, CTNND1, CTTN, DBNL, DHX57, DIS3L2, DSP, DST, EEF1D, EHD1, EHD4, EIF2B4,
EIF4G1, EIF5B, EPB41L2, EPS8, EPS8L2, EXOC1, FIP1L1, FLNB, FOXK1, FTSJ3, FXYD3, GSDMD, GTF2I, GTPBP1, H1-4, HAT1, HCFC1, HJURP, HMGA1, HNRNPA2B1, ILRUN, IRS2, ITPRID2, KIAA1143, KIF11,
KIF13B, KIF21A, KIF5B, KLC2, LAD1, LAMTOR1, LARP4B, LEMD3, LIMA1, LIMCH1, LRRC47, LRRFIP1, MAGED2, MAP2K2, MAP4, MAP7D1, MAPK1, MARCKS, MAVS, MCM3, MECP2, MIOS, MKI67, MRTFB, MTA1,
MYBBP1A, MYH14, NCF2, NCOR2, NIBAN2, NOLC1, NOP2, NPM1, NUMA1, NUP153, NUP214, NUSAP1, OSBPL3, OTUD7B, OXSR1, PACSIN3, PAICS, PARD3, PARD6B, PCBP1, PDCD11, PDLIM1, PDLIM5, PDZD2, PHACTR4,
PPP1R13L, PRKD2, PRRC2C, PTPN2, PUM1, PXN, RAD51AP1, RANBP1, RANBP3, REPS1, REXO4, RMDN2, RPL14, RPP38, RPRD1B, RPS5, RPUSD2, RRP8, SCFD1, SEC31A, SEPTIN7, SEPTIN9, SET, SETSIP, SH3BP1,
SLC44A2, SLC4A1AP, SMARCA1, SMNDC1, SNAP23, SORBS2, SOWAHC, SOX13, SPTBN1, SPTY2D1, SRRM2, SRRT, SSB, STMN1, SYNRG, TBC1D2, TCOF1, TGFB1I1, THOC2, THRAP3, TJP2, TNS3, TOP2A, TPD52, TPX2,
TRIM29, TRIM33, TRIO, TRMT1L, TTK, TUBGCP3, UBAP2L, UBE4B, UHRF1, USP15, USP42, WDR44, WDR75, WIZ, XRCC1, ZC2HC1A, ZC3HAV1, ZMYND8, ZNF106, ZYX

Set: PMC8627512-41419 2021 4405 MOESM2 ESM.xlsx-DOWN WT T8 Vs WT 0-Gene Names
Study: PMC8627512
